Disease: autosomal recessive intellectual developmental disorder 47
Species: Danio rerio
Database: Alliance of Genome Resources disease annotations
Description: An autosomal recessive intellectual developmental disorder that has material basis in homozygous mutation in the FMN2 gene on chromosome 1q43.
Identifier: DOID:0081211
Synonyms: INTELLECTUAL DISABILITY, AUTOSOMAL RECESSIVE 47; Mental Retardation, Autosomal Recessive 47; MRT47
Parent terms: is a autosomal recessive intellectual developmental disorder
Evidence codes: IEA electronic annotation

Associated genes (2):
- fmn2a (formin 2a): implicated via orthology, IEA based on FMN2 (Hsa)
- fmn2b (formin 2b): implicated via orthology, IEA based on FMN2 (Hsa)
